# Ctcfl (CCCTC-binding factor like) (part 3 of 4)

Organism: Mus musculus
Source: UniBind robust binding sites
Method: ChIP-seq peaks with a well-placed motif match, within 1000 bases of a transcription start site; from most of the collection's experiments

Genes with a site, most supported first, continued:
Adamts5, Rwdd2b, Cct8, B130034C11Rik, Bach1, Tiam1, Sod1, Scaf4, Mis18a, Urb1, Cfap298, ENSMUSG00000116607, Synj1, Gm15966, Ifnar2, Ifnar1, Ifngr2, Tmem50b, Donson, Gm10785, Itsn1, Cryzl1, Mrps6, Slc5a3, Gm49711,
Runx1, Setd4, Dop1b, Morc3, ENSMUSG00000116927, Chaf1b, Sim2, Pigp, Ttc3, Vps26c, Erg, Psmg1, Hmgn1, Get1, Fam3b, Tmprss2, Prdm15, C2cd2, Zbtb21, ENSMUSG00000023795, ENSMUSG00000116838, Tiam2, Tfb1m, 1700102H20Rik, Arid1b,
Snx9, Serac1, Gtf2h5, Tulp4, Ezr, Rsph3b, Gm49719, Tagap1, Rnaset2b, Gm49721, ENSMUSG00000023809, Fndc1, Rsph3a, Gm1604a, Mpc1, Prr18, T, 6530411M01Rik, Qki, Prkn, Pacrg, Airn, Igf2r, Gm49926, Mrpl18,
Tcp1, Acat2, Wtap, ENSMUSG00000085705, Afdn, Tcte2, Gm49936, Smoc2, Gm38551, Wdr27, 1600012H06Rik, Phf10, Gm5091, Pdcd2, ENSMUSG00000116940, Lnpep, Gm7217, Ppp2r1a, Gm49761, Zfp948, ENSMUSG00000099397, Gm49950, Zfp994, Zfp944, Zfp758,
ENSMUSG00000098164, Zfp213, Gm49092, Tnfrsf12a, Cldn9, Gm53023, Pkmyt1, Kremen2, Flywch1, Gm16275, Srrm2, Elob, Prss32, Prss21, ENSMUSG00000117488, Kctd5, Pdpk1, Amdhd2, Atp6v0c, ENSMUSG00000085185, Ntn3, Tedc2, Ccnf, Rnps1, D330041H03Rik,
Eci1, E4f1, Pgp, Caskin1, Traf7, Snord60, Rab26os, Pkd1, Tsc2, Nthl1, Zfp598, Syngr3, Noxo1, Gfer, Meiob, Hagh, Fahd1, Mrps34, Eme2, Nme3, Mapk8ip3, Jpt2, Ift140, Telo2, Clcn7,
Ccdc154, Uqcc4, Unkl, ENSMUSG00000117437, Gm50026, Sox8, Cerox1, Metrn, Gm50367, Fbxl16, Wdr90, Mcrip2, Mettl26, Rab40c, Gm16278, Nhlrc4, Capn15, 1700022N22Rik, Rab11fip3, Decr2, Nme4, Mrpl28, Axin1, Rgs11, Luc7l,
Neurl1b, ENSMUSG00000118107, Ergic1, Crebrf, Gm17382, Cuta, Mir3083, Zbtb9, Gm50253, Itpr3, Gm50316, Mir7216, Grm4, Nudt3, Gm49741, Rps10, ENSMUSG00000087387, Gm49804, Rps2-ps9, Snrpc, Bltp3a, Taf11, Gm49801, Anks1, Tcp11,
Gm50238, Scube3, Zfp523, ENSMUSG00000117171, Def6, Gm49874, ENSMUSG00000002250, Fance, Rpl10a, Gm49889, Fkbp5, ENSMUSG00000066170, ENSMUSG00000097714, Srpk1, Mapk14, Brpf3, Gm49864, 1700030A11Rik, Kctd20, ENSMUSG00000117080, Stk38, Srsf3, Gm16196, Trp53cor1, Cdkn1a,
ENSMUSG00000117050, Gm18271, Cpne5, Ppil1, Gm50068, BC004004, Mtch1, ENSMUSG00000117575, Pim1, Gm26885, Tbc1d22b, Tmem217, Tmem217b, Gm28052, Cmtr1, Ccdc167, ENSMUSG00000117434, Zfand3, Gm50019, Btbd9, Gm50240, Glo1, Slc37a1, ENSMUSG00000118295, Pde9a,
Wdr4, Gm50103, Pknox1, ENSMUSG00000093323, Gm50455, Cbs, U2af1, Sik1, Hsf2bp, Rrp1b, Brd4, Gm26549, Akap8, Akap8l, ENSMUSG00000084600, A530088E08Rik, Cyp4f17, Zfp871, ENSMUSG00000091968, Zfp81, Zfp101, Zfp414, Rab11b, ENSMUSG00000090952, Kank3,
Cd320, Daxx, BC051226, Tapbp, Gm19412, Rgl2, H2-K2, H2-K1, Ring1, Mir219a-1, Gm26940, Mir219c, Hsd17b8, Slc39a7, Rxrb, Gm20427, Brd2, Gm50336, Tap1, Psmb9, Tap2, Gm20496, ENSMUSG00000083522, Pbx2, Agpat1,
Atf6b, Tnxb, Dxo, Whr1, Zbtb12, Ehmt2, Neu1, 1110038B12Rik, Gm25744, Lsm2, ENSMUSG00000073415, Vars1, Clic1, ENSMUSG00000096022, Ddah2, Ly6g6e, Abhd16a, Csnk2b, Gpank1, D17H6S53E, Gm20522, Bag6, Prrc2a, Gm17705, Aif1,
Atp6v1g2, Nfkbil1, Ddx39b, Gm22589, H2-D1, H2-Q1, H2-Q2, Gm52987, Cchcr1, Tcf19, Mucl3, Vars2, Ddr1, Mdc1, Nrm, Ppp1r18, ENSMUSG00000087443, ENSMUSG00000098716, Dhx16, 2310061I04Rik, Gm16279, Abcf1, Gnl1, Prr3, ENSMUSG00000092368,
H2-T13, ENSMUSG00000073405, BC023719, ENSMUSG00000092374, ENSMUSG00000092457, Gm20392, Gm20545, Trim39, Polr1has, Polr1h, Zfp57, Or2i1, H2-M3, ENSMUSG00000106106, 9130008F23Rik, Cd2ap, Tnfrsf21, ENSMUSG00000117011, Gm25135, Slc25a27, Cyp39a1, Enpp5, Enpp4, Runx2, ENSMUSG00000073394,
Supt3, Cdc5l, B230354K17Rik, Nfkbie, Slc35b2, Gm16172, Mrpl14, Tmem63b, Mrps18a, Rsph9, Gtpbp2, Polh, Xpo5, Lrrc73, Dlk2, Abcc10, Zfp318, Dnph1, Mir6976, Mrpl2, Klc4, Cul7, Mea1, Klhdc3, Ppp2r5d,
Pex6, Cnpy3, Pex39, Tbcc, Ubr2, Trerf1, AI661453, Cimip3, Taf8, Ccnd3, Usp49, Tomm6, Tomm6os, Frs3os, Mdfi, n-R5s28, Foxp4, Nfya, Oard1, Apobec2, Mocs1, Gm20540, Tbc1d5, Kat2b, Sgo1,
Slc5a7, Zfp959, Fsd1, Tnfaip8l1, Dpp9, Kdm4b, Ptprs, Safb2, Safb, Lonp1, Ranbp3, Ndufa11, Vmac, Dus3l, Rfx2, Clpp, Alkbh7, Khsrp, Tubb4a, Tnfsf9, Gm11110, Gpr108, Trip10, Nudt12, Fbxl17,
Fer, A930002H24Rik, Pja2, Man2a1, Txndc2, Rab31, Ppp4r1, Ralbp1, ENSMUSG00000117335, Ankrd12, Arhgap28, L3mbtl4, Epb41l3, Zbtb14, ENSMUSG00000117069, ENSMUSG00000073374, Akain1, ENSMUSG00000096988, Dlgap1, Gm20703, Tgif1, Gm9320, Emilin2, Spdyaos, Alk,
Ypel5, Lclat1, Srd5a2, Memo1, Dpy30, Spast, Slc30a6, Yipf4, Birc6, Crim1, ENSMUSG00000117648, Fez2, Strn, Heatr5b, Gpatch11, Cebpzos, Prkd3, Gm17315, Rmdn2, Atl2, Hnrnpll, Srsf7, Ttc39d, Gemin6, Dhx57,
Morn2, Arhgef33, Gm10190, Sos1, ENSMUSG00000117375, Map4k3, ENSMUSG00000054957, Tmem178, Thumpd2, Pkdcc, Eml4, Cox7a2l, Mta3, Zfp36l2, Thada, Dync2li1, Gm49969, Abcg8, Lrpprc, Ppm1b, 1110020A21Rik, Srbd1, Prkce, Pigf, Cript,
Socs5, Mcfd2, Ttc7, 4833418N02Rik, Calm2, ENSMUSG00000117361, Msh2, Msh6, Fbxo11, Gm26612, Ppp1r21, Mettl4, 2700099C18Rik, Crem, Gm6225, Cul2, Map3k8, 4833419F23Rik, Gm50096, Zeb1, ENSMUSG00000063087, ENSMUSG00000103138, Arhgap12, Kif5b, ENSMUSG00000117519,
Rab18, Mpp7, Gm18763, Wac, ENSMUSG00000117505, Gm7532, Colec12, Usp14, Abhd3, 4930563E18Rik, Mib1, Rbbp8, Gm50069, Gprasp3, Osbpl1a, Gm49970, Zfp521, Ss18, Taf4b, Cdh2, Trappc8, Rnf125, Rnf138, Garem1, Klhl14,
4930426D05Rik, Nol4, Mapre2, ENSMUSG00000086287, Zfp397, Zfp24, Galnt1, Rprd1a, Slc39a6, Elp2, Tpgs2, AW554918, Slc25a46, ENSMUSG00000092124, Polr2d, Gm26533, Wdr33, Sft2d3, Lims2, Gpr17, Map3k2, Bin1, ENSMUSG00000097413, Gypc, Wdr36,
Gm24432, Fam13b, Cdc23, Fam53c, Etf1, Hspa9, Sil1, Gm50149, Snhg4, Matr3, Paip2, Gm50163, Prob1, Spata24, Gm50318, Dnajc18, Cxxc5, Gm50399, Gm41693, Nrg2, Pfdn1, Hbegf, Gm50199, Eif4ebp3, Sra1,
E230025N22Rik, Tmco6, Ndufa2, Ik, Dnd1, ENSMUSG00000065145, Gm38225, Pcdha4b, Pcdha4, Gm37388, Pcdha11, ENSMUSG00000073594, Pcdha12, Pcdhac1, Pcdhb15, Pcdhga6, Pcdhga7, Pcdhga12, Gm26672, BC037039, Hdac3, Rell2, Pcdh1, Dele1, 1700086O06Rik,
Rnf14, Gnpda1, Spry4, ENSMUSG00000118257, Fgf1, Gm15334, Nr3c1, Yipf5, Rbm27, Gm4013, Pou4f3, Ppp2r2b, Ythdc2, Kcnn2, ENSMUSG00000118074, Trim36, ENSMUSG00000103616, Ccdc112, ENSMUSG00000046487, Fem1c, Cdo1, Ap3s1, Atg12, Commd10, ENSMUSG00000117588,
Dmxl1, Tnfaip8, ENSMUSG00000086600, Srfbp1, Gm41724, Lox, Sncaip, Ppic, Csnk1g3, Lmnb1, Marchf3, C330018D20Rik, Prrc1, Slc12a2, Isoc1, Adamts19, Smim3, Rbm22, Synpo, Rps14, Tcof1, Slc6a7, Cdx1, Hmgxb3, Slc26a2,
Ppargc1b, Il17b, Pcyox1l, Ablim3, Adrb2, Gm9949, Htr4, Fbxo38, Spink10, Apcdd1, Gm50128, Napg, Piezo2, Txnl1, Rps15-ps3, Onecut2, Fech, Atp8b1, Malt1, Zfp532, ENSMUSG00000117992, Lman1, Pmaip1, Gm36092, Mppe1,
Impa2, Afg3l2, Prelid3a, Spire1, Psmg2, Cep76, Seh1l, Gm26910, Cep192, 4930549G23Rik, Ldlrad4, Rnmt, Mims1, Tcf4, Poli, Mbd2, Mex3c, Smad4, Me2, Mapk4, Gm9925, Cxxc1, Myo5b, Rpl17, Gm23301,
Snord58b, Dym, Smad7, Gm20544, Ctif, Zbtb7c, Smad2, Ier3ip1, ENSMUSG00000117732, Hdhd2, Katnal2, Pias2, Haus1, Atp5f1a, Pstpip2, Epg5, Setbp1, Pard6g, Rbfa, Naa12, Txnl4a, Hsbp1l1, Slc66a2, ENSMUSG00000097593, Ctdp1,
Gm50209, Nfatc1, Atp9b, Galr1, Mbp, Zfp236, Gm10524, Gm52988, Ptgr3, Zfp407, Cndp2, Dipk1c, ENSMUSG00000089760, Neto1, Cbln2, Socs6, Tmx3, Gm45871, Mrpl21, Ighmbp2, Cpt1a, Tesmin, Gal, Ppp6r3, Lrp5,
1810055G02Rik, Gm36608, Aldh3b1, Acy3, Gstp1, Cabp2, Coro1b, Gm50230, Clcf1, ENSMUSG00000093346, ENSMUSG00000117873, ENSMUSG00000117718, Kdm2a, Pcx, Rce1, Rbm14, Gm21992, Ccs, Ccdc87, Actn3, Zdhhc24, Peli3, Npas4, B4gat1, Gm50388,
Rin1, Cd248, LOC132660285, Yif1a, Cnih2, Pacs1, ENSMUSG00000118263, Eif1ad, Banf1, Sart1, ENSMUSG00000117959, Tsga10ip, 4930481A15Rik, Drap1, AI837181, Efemp2, Cfl1, Ovol1, ENSMUSG00000117861, Map3k11, Pcnx3, Ehbp1l1, Gm16538, Fam89b, Znrd2,
Gm50387, Ltbp3, Scyl1, Malat1, ENSMUSG00000098865, Tigd3, Cdc42ep2, Pola2, Capn1, Syvn1, Znhit2, Vps51, Cdca5, Zfpl1, Sac3d1, Snx15, Ppp2r5b, Atg2a, Cdc42bpg, Men1, Map4k2, Sf1, ENSMUSG00000079467, Rasgrp2, Mir5046,
Gm53015, Rps6ka4, Esrra, Kcnk4, Gpr137, Bad, Ppp1r14b, Vegfb, Dnajc4, Stip1, Macrod1, Otub1, Naa40, Mark2, Mir6991, Rtn3, Atl3, Plaat3, ENSMUSG00000081596, ENSMUSG00000118280, 9830166K06Rik, Wdr74, Stx5a, Mir6992, Taf6l,
Hnrnpul2, Uqcc3, Ganab, B3gat3, Mta2, ENSMUSG00000114220, Asrgl1, ENSMUSG00000024658, Incenp, ENSMUSG00000118100, Gm50324, Fth1, Rab3il1, ENSMUSG00000064032, Vwce, Vps37c, Slc15a3, Prpf19, Ccdc86, ENSMUSG00000088598, Stx3, Patl1, Mir6994, Osbp, Dtx4,
ENSMUSG00000086213, Tle4, Psat1, Cep78, C130060C02Rik, Gnaq, Vps13a, ENSMUSG00000046388, Gcnt1, Rfk, Ostf1, Nmrk1, Zfand5, 1110059E24Rik, Abhd17b, Cemip2, 2410080I02Rik, Klf9, Smc5, Gm41821, Ptar1, Pabir1, Pip5k1b, ENSMUSG00000117979, Pgm5,
Foxd4, Zng1, Dock8, Kank1, Dmrt2, 2610016A17Rik, Gm50379, Smarca2, Rfx3, D930032P07Rik, Slc1a1, Plpp6, Spata6l, Cdc37l1, Ak3, Rcl1, Plgrkt, Ric1, A930007I19Rik, Brd10, Gm50373, Ranbp6, Uhrf2, ENSMUSG00000114443, Asah2,
Sgms1os1, Papss2, Atad1, Pten, Lipo3, Stambpl1, Ch25h, Gm26902, Lipa, Kif20b, Pcgf5, Gm47735, Hectd2, Ppp1r3c, Gm50112, Tnks2, Fgfbp3, Btaf1, A330032B11Rik, Marchf5, Cpeb3, Gm25268, Kif11, Exoc6, Myof,
Cep55, ENSMUSG00000069554, Ffar4, Rbp4, Fra10ac1, Tbc1d12, Hells, Pdlim1, Sorbs1, Cc2d2b, Ccnj, Zfp518a, Mir8092, Tm9sf3, Lcor, Slit1, Arhgap19, Frat2, Rrp12, Pgam1, Zdhhc16, Exosc1, Mms19, Ubtd1, Ankrd2,
Pi4k2a, Marveld1, Zfyve27, Sfrp5, Golga7b, ENSMUSG00000117682, Got1, Erlin1, Chuk, Sec31b, Gm26644, ENSMUSG00000117823, 1700039E22Rik, Slf2, Sema4g, Mrpl43, Twnk, Lzts2, Sfxn3, Lbx1, Btrc, ENSMUSG00000114673, Fbxw4, Npm3, Gm15491,
Oga, Armh3, 4930505N22Rik, Hps6, Ldb1, Pprc1, Nolc1, Nfkb2, Cuedc2, 2310034G01Rik, Slc68a1, Trim8, Arl3, Sfxn2, Wbp1l, Borcs7, As3mt, Pcgf6, Taf5, Pdcd11, Atp5mk, Calhm3, Neurl1a, Gm55328, Slk,
Gm26085, Cfap43, Gsto2, Cfap58, Sorcs1, Gm26629, Xpnpep1, Smndc1, ENSMUSG00000117768, Rbm20, Shoc2, Bbip1, Gpam, ENSMUSG00000118099, Acsl5, Zdhhc6, Vti1a, Casp7, Dclre1a, Nhlrc2, ENSMUSG00000067063, Ccdc186, Vwa2, Ablim1, Gm50270,
Fhip2a, B230217O12Rik, Trub1, Atrnl1, Spmip5, Mir3086, Eno4, Shtn1, Slc18a2, Gm29261, Pdzd8, Emx2, Emx2os, Rab11fip2, ENSMUSG00000091378, ENSMUSG00000043623, Fam204a, Prlhr, Cacul1, ENSMUSG00000092655, ENSMUSG00000117790, Nanos1, Eif3a, Dennd10, Sfxn4,
Meig1, Suv39h2, Cdnf, Msantd7, Hspa14, Frmd4a, Bend7, Sephs1, Phyh, Optn, Ccdc3, Nudt5, Cdc123, Sec61a2, ENSMUSG00000085818, Proser2, Echdc3, Usp6nl, ENSMUSG00000118578, Celf2, Gata3, Taf3, ENSMUSG00000103570, Atp5f1c, Kin,
Gm37975, Rbm17, Il15ra, Fbh1, Ankrd16, Mindy3, C1ql3, Trdmt1, Vim, Hacd1, Stam, Stamos, ENSMUSG00000104106, Skida1, ENSMUSG00000086340, Mir7655, Mllt10, Dnajc1, Commd3, Spag6, 4930426L09Rik, Pip4k2a, Ptf1a, Ptf1aos, Etl4,
Arhgap21, Gm13375, Enkur, Thnsl1, Gm13327, Apbb1ip, Acbd5, Yme1l1, Mastl, Gm13422, Spopl, Psd4, Zmynd19, Pnpla7, Mrpl41, Nsmf, ENSMUSG00000092845, Noxa1, Tubb4b, Ndor1, Tmem203, Tprn, Anapc2, Ssna1, Uap1l1,
Sapcd2, Paxx, Fbxw5, Edf1, Rabl6, Camsap1, Ubac1, Tmem250, Qsox2, Gpsm1, Snapc4, Gm13563, Sec16a, 0610009E02Rik, Dipk1b, Surf6, Med22, Rpl7a, Gm22879, Gm23969, Surf4, Stkld1, Cacfd1, Gm13397, Vav2,
Brd3, Wdr5, Olfm1, Ppp1r26, Tsc1, Ak8, Spaca9, Ddx31, Gtf3c4, Barhl1, Ttf1, Setx, Ntng2, 6530402F18Rik, Coq4, Trub2, Slc27a4, Mir219a-2, Mir219b, Sptan1, Dync2i2, Set, Tbc1d13, Endog, Lrrc8a,
ENSMUSG00000100747, Nup188, Dolk, Sh3glb2, Dolpp1, Crat, Gm32316, Prrx2, Tor1a, BC005624, Usp20, Fnbp1, Gpr107, D330023K18Rik, Ncs1, Fubp3, Abl1, Gm13427, LOC139307843, Aif1l, Nup214, Plpp7, Pomt1, ENSMUSG00000086216, Uck1,
Golga2, Mir3154, Mir199b, Bbln, Slc25a25, Naif1, Eeig1, St6galnac6, Cdk9, Mir2861, Mir3960, Stxbp1, Garnl3, Angptl2, Zbtb34, Zbtb43, Mvb12b, Pbx3, Mapkap1, Gapvd1, Hspa5, Fbxw2, Psmd5, Rab14, Stom,
Ggta1, Ttll11, Lhx6, Ptgs1, Rc3h2, Zbtb6, Strbp, Dennd1a, Gm13589, Nek6, ENSMUSG00000083722, Nr5a1, ENSMUSG00000087164, Nr6a1, Rpl35, Arpc5l, Ppp6c, Qtman, Zeb2, Zeb2os, ENSMUSG00000098566, Acvr2a, Orc4, Mbd5, Epc2,
Kif5c, Mmadhc, Gm13483, Rbm43, Rif1, Stam2, Fmnl2, Arl6ip6, Prpf40a, Rprm, Galnt13, Kcnj3, Gpd2, ENSMUSG00000054181, Acvr1c, Tanc1, Baz2b, ENSMUSG00000086603, Ly75, Pla2r1, Rbms1, Psmd14, Tbr1, Dpp4, Gca,
Fign, Cobll1, ENSMUSG00000086881, Csrnp3, Galnt3, Scn9a, Fastkd1, Ppig, Klhl23, Ssb, Ubr3, Gad1, Gad1os, Tlk1, Dcaf17, Mettl8, Dync1i2, Slc25a12, Hat1, Metap1d, Itga6, Pdk1, Rapgef4, Map3k20, Cdca7,
Sp3os, Sp3, Ola1, Wipf1, Chrna1os, Chn1os3, Atp5mc3, Lnpk, ENSMUSG00000087205, Hoxd13, Hoxd11, Hoxd10, Hoxd8, ENSMUSG00000052371, Hoxd3, Haglr, Hoxd1, Gm13652, Hnrnpa3, Gm24574, Nfe2l2, E030042O20Rik, Agps, Pde11a, Prkra,
Plekha3, Sestd1, Ube2e3, Itprid2, Dnajc10, Gm13689, Nckap1, Fsip2, Gm13680, Itgav, Fam171b, Btbd18, Zdhhc5, ENSMUSG00000097187, Ssrp1, P2rx3, Lrrc55, Gm13716, Ptprj, Fnbp4, Ptpmt1, ENSMUSG00000091037, Psmc3, Gm13778, Slc39a13,
Madd, Pacsin3, Arfgap2, Lrp4, Gm13771, Harbi1, Atg13, Ambra1, Chrm4, Mdk, Mir6999, Phf21a, Pex16, Mapk8ip1, Cry2, ENSMUSG00000080860, Chst1, ENSMUSG00000085976, Prdm11, Gm13807, Mir7001, Accsl, Alkbh3, Hsd17b12, Ttc17,
2810002D19Rik, Ldlrad3, Trim44, Fjx1, Abtb2, Caprin1, Lmo2, Fbxo3, 4931422A03Rik, A930018P22Rik, ENSMUSG00000077236, Tcp11l1, Depdc7, Eif3m, Wt1, Rcn1, Pax6, Mpped2, Arl14ep, Kcna4, Lin7c, Lgr4, Ccdc34, Fibin, Lpcat4,
Slc12a6, ENSMUSG00000096764, Katnbl1, Emc7, Ryr3, Grem1, Arhgap11a, Actc1, Aqr, Dph6, Gm13972, Cdin1, Gm13977, Meis2, G630016G05Rik, ENSMUSG00000086328, ENSMUSG00000099470, Spred1, Fam98b, Gpr176, Bub1b, Pak6, Ankrd63, Inafm2, Ccdc9b,
Disp2, Knl1, Rad51, Gchfr, Gm14137, Dnajc17, Zfyve19, Ino80, Oip5os1, Rtf1, Rpap1, Mga, Mapkbp1, Gm28042, ENSMUSG00000087458, Jmjd7, Ehd4, Snap23, Stard9, Cdan1, AV039307, Ttbk2, Ubr1, Tmem62, ENSMUSG00000105465,
Ccndbp1, Mapda, Lcmt2, Trp53bp1, Map1a, Gm14978, Ppip5k1, Ell3, Serf2, Gm22953, Wdr76, Ctdspl2, Mageb3, Eif3j1, ENSMUSG00000104603, Spg11, B2m, Sord, Shf, Gatm, Spata5l1, Coxfa4l3, Slc30a4, Sema6d, Myef2,
Fbn1, ENSMUSG00000053615, Cep152, Shc4, Eid1, Secisbp2l, Cops2, Galk2, Dtwd1, Fam227b, Gabpb1, ENSMUSG00000098024, Usp8, Trpm7, Sppl2a, Blvra, Itpripl1, Ciao1, Tmem127, Stard7, ENSMUSG00000103957, Adra2b, ENSMUSG00000084628, Mrps5, Zfp661,
Mal, Nphp1, Mtln, Bcl2l11, Tmem87b, Fbln7, Zc3h8, Zc3h6, Gm10762, Ttl, ENSMUSG00000087151, ENSMUSG00000085485, Ckap2l, Gm14023, Stk35, Snrpb, Nop56, Idh3b, Cpxm1, Vps16, Pced1a, Ptpra, Lzts3, Ddrgk1, Itpa,
Slc4a11, Dnaaf9, Atrn, ENSMUSG00000085566, Cenpb, Rnf24, Smox, Adra1d, Gm39938, Rassf2, Tmem230, Pcna, ENSMUSG00000087377, Cds2, Gpcpd1, Mcm8, Trmt6, Crls1, Gm14104, Tmx4, ENSMUSG00000081243, Plcb1, Jag1, Btbd3, Ndufaf5,
Esf1, Rrbp1, Snx5, Mgme1, Ovol2, ENSMUSG00000084837, Kat14, Pet117, Polr3f, Dzank1, ENSMUSG00000083014, Naa20, Cfap61, Insm1, Xrn2, Sstr4, Thbd, Nxt1, Syndig1, ENSMUSG00000074737, Entpd6, Pygb, Gins1, Ninl, Fkbp1a,
ENSMUSG00000087433, Rspo4os, Csnk2a1, Tbc1d20, Rbck1, Zcchc3, Rem1, Tpx2, Ttll9, Xkr7, Hck, Tspyl3, Kif3b, Asxl1, 2500004C02Rik, Nol4l, Commd7, Dnmt3b, ENSMUSG00000079000, Mapre1, Bpifb4, Cdk5rap1, Snta1, Cbfa2t2, Actl10,
Necab3, E2f1, Chmp4b, Rpl5-ps2, Gm14215, Raly, Eif2s2, Ahcy, ENSMUSG00000109877, Map1lc3a, Pigu, Mir695, Trp53inp2, Ncoa6, Acss2, Gss, ENSMUSG00000085010, Mir499, Trpc4ap, Edem2, Eif6, Gm16098, Uqcc1, Gdf5, Cep250,
Spag4, Nfs1, Romo1, Rbm39, Phf20, Cnbd2, Scand1, Norad, Epb41l1, Gm14169, Tgif2, 5730471H19Rik, Ndrg3, Dsn1, Mtcl2, Samhd1, Rpn2, Mroh8, Nnat, Blcap, Tti1, Rprd1b, Tgm2, Bpi, Actr5,
Mafb, Top1, Plcg1, Zhx3, Chd6, Gm45447, Srsf6, Ift52, Mybl2, Tox2, Jph2, Oser1, ENSMUSG00000099632, Gdap1l1, Serinc3, 0610039K10Rik, Ada, Kcnk15, Tomm34, Stk4, Sdc4, Dbndd2, Dnttip1, Wfdc3, Ube2c,
ENSMUSG00000086453, Snx21, Pcif1, Ncoa5, Elmo2, Zfp663, Zfp334, Slc2a10, Ncoa3, Gm11464, Gm14267, Arfgef2, Cse1l, Znfx1, Zfas1, Gm25878, ENSMUSG00000098430, Ptgis, B4galt5, Slc9a8, Rnf114, Spata2, ENSMUSG00000085914, Gm20431, Peds1,
Ptpn1, Pard6b, Gm14235, Sall4, Gm14261, Zfp217, Bcas1os2, Mims2, Aurka, Cstf1, Tfap2c, Bmp7, Rae1, Rbm38, Gm20490, ENSMUSG00000087442, Pmepa1, Pmepa1os, Rab22a, Ppp4r1l-ps, Vapb, Stx16, Gnas, ENSMUSG00000098342, Ctsz,
Atp5f1e, Prelid3b, Phactr3, Sycp2, Ppp1r3d, Fam217b, Taf4, 4921531C22Rik, Lsm14b, Psma7, Ss18l1, Osbpl2, Rps21, Mir3091, Cables2, Gata5, Slco4a1, Ogfr, Dido1, Ythdf1, Arfgap1, Chrna4, Kcnq2, Eef1a2, Ppdpf,
Zgpat, Arfrp1, Zbtb46, Abhd16b, Dnajc5, Mir7006, Prpf6, Tcea2, Rgs19, Polr3k, ENSMUSG00000083397, Pex2, Zc2hc1a, Gm5841, Hey1, Mrps28, Tpd52, Zbtb10, Zfp704, Pag1, ENSMUSG00000102834, Impa1, Zfand1, Snx16, Ralyl,
ENSMUSG00000102215, Ca2, Ythdf3, Bhlhe22, Cyp7b1, Pde7a, ENSMUSG00000082766, ENSMUSG00000106182, Hps3, Hltf, Gyg1, Tbl1xr1, Gm37136, Ect2, 1700125G22Rik, Nceh1, Pld1, Eif5a2, 1700112D23Rik, ENSMUSG00000065361, ENSMUSG00000102505, Sec62, ENSMUSG00000097786, Phc3, Prkci,
Skil, Slc7a14, Zmat3, Pik3ca, Mfn1, Gm37640, Gnb4, Actl6a, Ndufb5, Mrpl47, Ttc14, Fxr1, Gm43077, Dnajc19, Gm42693, Atp11b, Dcun1d1, ENSMUSG00000085655, Acad9, Zfp267, Trpc3, Bltp1, Cetn4, Bbs12, Gm43439,
Fgf2, ENSMUSG00000054779, Afg2a, Nudt6, Spry1, Gm42922, Gm5148, ENSMUSG00000086181, Gm42786, Hspa4l, Plk4, Larp1b, Pgrmc2, Jade1, ENSMUSG00000103843, D3Ertd751e, Sclt1, Pcdh18, Noct, 4930577N17Rik, ENSMUSG00000104241, Naa15, 5031434O11Rik, Maml3, Foxo1,
Gm20402, Lhfpl6, Gm42901, Nhlrc3, Proser1, Ufm1, Supt20, Rfxap, Spart, Sohlh2, Dclk1, Nbea, Gm43424, Commd2, Pfn2, Tsc22d2, Serp1, Eif2a, ENSMUSG00000106553, Selenot, Siah2, 4930593A02Rik, Igsf10, Gm38186, Mbnl1,
P2ry1, ENSMUSG00000102564, B430305J03Rik, Dhx36, Slc33a1, Gm26850, Gmps, Kcnab1, Ssr3, ENSMUSG00000048916, Mir8120, ENSMUSG00000103620, Ccnl1, Gm37305, Ptx3, Shox2, Rsrc1, Mlf1, Gm17402, Gfm1, Schip1, Il12a, Kpna4, Ppm1l, B3galnt1,
Nmd3, Pdcd10, Serpini1, Golim4, Gm37256, Rapgef2, 6430573P05Rik, Fnip2, 4930589L23Rik, Ppid, Glrb, Ctso, Gucy1b1, Map9, Npy2r, Rbm46, ENSMUSG00000102595, Trim2, Fhdc1, ENSMUSG00000074513, Fbxw7, Sh3d19, Rps3a1, Gm37933, Lrba,
Dclk2, Kirrel1, Etv3, Arhgef11, ENSMUSG00000093230, Pear1, Prcc, Hdgf, Nes, Gpatch4, Naxe, ENSMUSG00000097428, Rhbg, Cct3, Tsacc, Paqr6, Pmf1, Mir7011, Lmna, Ssr2, ENSMUSG00000093390, Syt11, ENSMUSG00000078684, Ash1l, Dap3,
Fdps, ENSMUSG00000105204, Clk2, Gm43737, Mtx1, Slc50a1, Efna1, ENSMUSG00000086389, Zbtb7b, Gm15417, Pygo2, Chrnb2, Ube2q1, 4632404H12Rik, Atp8b2, Ltap1, Ubap2l, Gm53012, Tpm3, Rps27, Jtb, Slc39a1, Crtc2, Gatad2b, ENSMUSG00000105350,
Ints3, Chtop, S100a13, S100a1, Flg, Gm16561, Them4, Rorc, Lingo4, Tdrkh, ENSMUSG00000097515, Gm42463, Mrpl9, Oaz3, Snx27, Pogz, Psmb4, Zfp687, ENSMUSG00000085956, Gm128, Mindy1, Arnt, Ensa, Mcl1, Adamtsl4,
Tars2, Prpf3, Gm26594, Anp32e, Plekho1, Otud7b, Bola1, ENSMUSG00000064796, Terc, ENSMUSG00000094812, Txnip, Ankrd34a, Lix1l, Pex11b, Gm42957, Itga10, Ankrd35, Pias3, Rnf115, Polr3c, Gphr, Gja5, Bcl9, Prkab2, Pde4dip,
Notch2, Phgdh, ENSMUSG00000082185, Wars2, Gdap2, Wdr3, Man1a2, Trim45, Ttf2, Ptgfrn, Igsf3, Vangl1, ENSMUSG00000089916, Ngf, Tspan2, Tspan2os, Sycp1, Sike1, Csde1, Nras, Dennd2c, Bcas2, Trim33, Syt6, Olfml3,
Hipk1, Dclre1b, Ap4b1, Gm43064, Rsbn1, Phtf1, Phtf1os, Gm42702, Magi3, Slc16a1, Gm24223, Tafa3, Mov10, Wnt2b, Kcnd3, Kcnd3os, Inka2, Wdr77, Atp5pb, Gm42890, Dennd2d, Dram2, Cept1, Lrif1, Kcna3,
Rbm15, Strip1, ENSMUSG00000078604, Ahcyl1, Csf1, Ampd2, Gm12500, Gnai3, Sypl2, ENSMUSG00000105961, Psma5, ENSMUSG00000085102, Sort1, Gm12523, Sars1, Cfap276, Tmem167b, Wdr47, Gpsm2, Stxbp3, Prpf38b, Henmt1, ENSMUSG00000051638, Eeig2, Slc25a24,
Gm19391, Vav3, Ntng1, Prmt6, ENSMUSG00000105509, Rnpc3, S1pr1, Gm9889, Gpr88, Cdc14a, Rtca, Sass6, Trmt13, Slc72a1, Slc35a3, Agl, Plppr4, Plppr5, Snx7, Ptbp2, Alg14, Cnn3, Gm42928, Gm42929, Abcd3,
Arhgap29, ENSMUSG00000057359, Mir760, ENSMUSG00000105057, Bcar3, Fnbp1l, Arln, 4933405D12Rik, Usp53, Sec24d, Mettl14, Prss12, ENSMUSG00000105784, Snora24, ENSMUSG00000104960, Arsj, Larp7, Zgrf1, Tifa, Fam241a, Pitx2, Gar1, Casp6, Mcub, Rpl34,
Gm42997, Gm43522, Lef1, Lef1os1, Hadh, Papss1, Aimp1, Tbck, Npnt, Ints12, Gstcd, Tet2, Gm42567, Tacr3, Cenpe, Cisd2, Ube2d3, 4930539J05Rik, Manba, Nfkb1, Slc39a8, Ppp3ca, H2az1, ENSMUSG00000105676, Dnajb14,
Lamtor3, Gm43689, Gm5105, Adh5, Metap1, Eif4e, Mir1956, Tspan5, Rap1gds1, Stpg2, Unc5c, ENSMUSG00000089737, Kyat3, Gtf2b, Gm24457, Pkn2, Gm43646, 9530052C20Rik, Lmo4, Odf2l, Znhit6, Ccn1, ENSMUSG00000097183, Ddah1, Bcl10,
Syde2, Ssx2ip, Ctbs, Spata1, Gng5, Rpf1, Prkacb, Ttll7, Gm43573, Adgrl2, Ptgfr, Gm43618, Fubp1, Dnajb4, Nexn, Miga1, Usp33, AI115009, Ak5, Pigk, St6galnac5, Slc44a5, Cryz, Tyw3, Lrriq3,
Fpgt, Zranb2, ENSMUSG00000105834, Ptger3, 1810013D15Rik, Cth, Ankrd13c, Srsf11, Lrrc40, Gm43362, Lrrc7, Tmem68, Tgs1, Plag1, Chchd7, Bpnt2, Fam110b, Ubxn2b, Sdcbp, Nsmaf, Ca8, Rab2a, Chd7, Clvs1, Gdf6,
Cfap418, ENSMUSG00000106355, Plekhf2, Trp53inp1, Ccne2, Ints8, Dpy19l4, Virma, Rad54b, Fsbp, Pdp1, 1700123M08Rik, Rbm12b2, Gm11839, Rbm12b1, Triqk, Runx1t1, Pip4p2, Tmem64, Decr1, Nbn, Osgin2, Ripk2, Parail, Rmdn1,
Wwp1, Ccnc, Usp45, Coq3, Faxc, Fbxl4, Pou3f2, Mms22l, Klhl32, ENSMUSG00000046219, Gm11906, Ufl1, Fut9, Manea, Gm11915, Map3k7, Casp8ap2, Mdn1, Lyrm2, Rragd, Pm20d2, Srsf12, Pnrc1, Cnr1, Akirin2,
Rars2, Orc3, Slc35a1, Smim8, Mob3b, C9orf72, ENSMUSG00000084828, Aco1, Ndufb6, Dnaja1, Mir207, B4galt1, Bag1, Chmp5, Gm25637, Ube2r2, Ubap2, Dcaf12, Ubap1, Kif24, Nudt2, Myorg, Enho, Gm12406, Cntfr,
Arid3c, Phf24, Dnajb5, Fancg, Atosb, Tesk1, Ccdc107, Rmrp, Arhgef39, Gba2, Rgp1, Npr2, ENSMUSG00000092675, Hint2, Fam221b, Tmem8b, Ccin, Clta, Gne, Zcchc7, Fbxo10, Tomm5, Trmt10b, Exosc3, Slc25a51,
Shb, Tmod1, Ncbp1, Tstd2, Trmo, Coro2a, Anks6, Tgfbr1, Alg2, Sec61b, Stx17, Erp44, Invs, Tex10, Msantd3, Tmeff1, Rnf20, Smc2, Smc2os, Abca1, Slc44a1, Fsd1l, Fktn, Tal2, Tmem38b,
Rad23b, Klf4, Gm12520, Ctnnal1, Tmem245, Frrs1l, Ptpn3, Gm12538, Txn1, Svep1, Lpar1, Ecpas, Zkscan16, Dnajc25, ENSMUSG00000092345, Gng10, Ugcg, Susd1, Ptbp3, ENSMUSG00000046145, Snx30, ENSMUSG00000081053, Zfp37, Slc31a2, Slc31a1,
Fkbp15, Prpf4, Cdc26, Bspry, Hdhd3, Alad, Pole3, 4933430I17Rik, Rgs3, ENSMUSG00000086139, Zfp618, Col27a1, Whrn, Tmem268, Tnfsf15, Pappa, Astn2, Brinp1, Cdk5rap2, Megf9, Tle1, C630043F03Rik, Rasef, ENSMUSG00000085034, Frmd3,
Kdm4c, ENSMUSG00000085482, Ptprd, B230208B08Rik, Mpdz, Nfib, Zdhhc21, Snapc3, Gm11414, Ccdc171, Cntln, Sh3gl2, Rraga, Haus6, Dennd4c, Rps6, Slc24a2, Mllt3, Gm12631, Focad, Klhl9, Gm26566, ENSMUSG00000094498, Gm13283, Gm13284,
Ifnz, Gm13277, Gm13288, ENSMUSG00000054351, Gm49890, Mtap, Cdkn2a, Dmrta1, Tusc1, Caap1, Plaa, Mysm1, ENSMUSG00000086251, Junos, Hook1, 9530080O11Rik, Cyp2j13, Nfia, Tm2d1, ENSMUSG00000088548, Kank4, Usp1, Dock7, Atg4c, ENSMUSG00000092763,
Itgb3bp, Pgm1, Ror1, Cachd1, Raver2, Jak1, E130102H24Rik, 0610043K17Rik, Dnajc6, Leprot, Pde4b, Dynlt5, Slc35d1, Fyb2, Prkaa2, Plpp3, Usp24, Dhcr24, Cimap2, Ttc22, Pars2, Ttc4, Ssbp3, Cyb5rl, Mrpl37,
Tmem59, Tceanc2, Lrrc42, Ift25, Ndc1, Glis1, ENSMUSG00000092723, Dmrtb1, Lrp8, Cpt2, Podn, Scp2, Zyg11a, Zyg11b, Shisal2a, Gpx7, Tut4, Orc1, Prpf38a, Cc2d1b, Gm12743, Btf3l4, Kti12, Rab3b, Nrdc,
Osbpl9, Eps15, Ttc39a, Ttc39aos1, Rnf11, 9630013D21Rik, Cdkn2c, Faf1, Agbl4, Bend5, Spata6, Trabd2b, Foxe3, Cmpk1, Gm24045, Tal1, Mob3c, Mknk1, Gm29434, Faah, Nsun4, Lrrc41, Uqcrh, Lurap1, ENSMUSG00000028700,
ENSMUSG00000028698, Mast2, Ipp, Ccdc17, C530005A16Rik, Nasp, Tesk2, Hectd3, ENSMUSG00000086890, Eif2b3, Plk3, Gm22980, Snord38a, Gm26330, Rps8, Snord55, 1700012C08Rik, Tmem53, Armh1, Eri3, Dmap1, Slc6a9, Ccdc24, Dph2, Ipo13,
St3gal3, Kdm4a, Ptprf, Hyi, Cdc20, Ebna1bp2, Cfap57, Zfp691, Svbp, Ybx1, Ppcs, Zmynd12, Rimkla, Gm12955, Gm12957, Foxj3, Hivep3, Edn2, Scmh1, Ctps1, Gm8439, Cited4, Nfyc, Rims3, Zfp69,
Rlf, Cap1, Trit1, Bmp8b, Hpcal4, Nt5c1a, Pabpc4, Bmp8a, Ndufs5, Rhbdl2, Mycbp, Rragc, Gm12905, Gm37667, Fhl3, Sf3a3, Gm12915, Yrdc, 1110065P20Rik, Maneal, 1700125G02Rik, Cdca8, Airim, Dnali1, Snip1,
Zc3h12a, Mrps15, Lsm10, Eva1b, Thrap3, Map7d1, Ago1, Ago4, Clspn, Psmb2, Tfap2e, AU040320, Ncdn, Zmym4, Sfpq, Zmym1, Zmym6, Gm12958, Phc2, Zfp362, Trim62, Azin2, Rnf19b, 1700086P04Rik, Yars1,
S100pbp, Nhsl3, Sync, Rbbp4, Zbtb8os, Zbtb8a, Zbtb8b, Bsdc1, Tssk3, Fam229a, Marcksl1, Tmem234, Eif3i, Iqcc, Kpna6, Tmem39b, Khdrbs1, Spocd1, 1700003M07Rik, Adgrb2, Col16a1, ENSMUSG00000085517, Hcrtr1, Tinagl1, Zcchc17,
Snrnp40, Pum1, Mecr, Srsf4, Gmeb1, Taf12, Rab42, Trnau1ap, Rcc1, Sesn2, Gm12981, Atp5if1, Gm12999, Dnajc8, Rpa2, Themis2, Ppp1r8, Fam76a, Ahdc1, Wasf2, Gpr3, Tmem222, Wdtc1, Slc9a1, Mir5122,
Gpn2, Sfn, Zdhhc18, Pigv, Arid1a, Hmgn2, Cep85, Zfp593, Stmn1, ENSMUSG00000092812, Aunip, Mtfr1l, Selenon, Ldlrap1, Maco1, Tmem50a, Clic4, Srrm1, Srsf10, Pnrc2, Fuca1, Gale, Lypla2, Eloa, E2f2,
Asap3, Tcea3, Zfp46, Hnrnpr, ENSMUSG00000066178, Luzp1, Ephb2, Zbtb40, 1700037C06Rik, Gm13001, ENSMUSG00000085833, Wnt4, Cdc42, ENSMUSG00000101493, Usp48, Rap1gap, Rap1gapos, Ece1, Eif4g3, Kif17, Ddost, Pink1, ENSMUSG00000098364, Mul1, Pla2g2c,
Ubxn10, Htr6, ENSMUSG00000110296, Micos10, ENSMUSG00000092909, Gm52956, Mrto4, Emc1, Ubr4, Iffo2, Aldh4a1, Mir7020, Arhgef10l, Rcc2, Sdhb, Szrd1, Epha2, Zbtb17, Spen, ENSMUSG00000048406, Plekhm2, Ddi2, Casp9, Efhd2, Gm29367,
Kazn, Prdm2, Pdpn, Lrrc38, Dhrs3, Gm13223, Gm13234, Gm13231, ENSMUSG00000082195, ENSMUSG00000082779, Mfn2, Plod1, 2510039O18Rik, Mthfr, Clcn6, Agtrap, Mad2l2, Draxin, Fbxo6, Mtor, Exosc10, Srm, Tardbp, Pex14, Cenps,
Ube4b, Lzic, Nmnat1, Ctnnbip1, Clstn1, Tmem201, Slc25a33, Gm13065, Spsb1, H6pd, Gm13067, Mir34a, Gm37795, Gpr157, Eno1, Rere, Errfi1, 1700045H11Rik, Park7, Vamp3, Thap3, Phf13, Klhl21, Gm9768, Hes2,
Acot7, Gpr153, Icmt, Rpl22, Chd5, Kcnab2, Nphp4, A430005L14Rik, Dffb, Cep104, Lrrc47, Trp73, Wrap73, Tprg1l, Megf6, Prdm16, Ttc34, Mmel1, Hes5, Gm20421, Pank4, Pex10, Rer1, Morn1, Ski,
Faap20, Prkcz, Gabrd, Gnb1, Nadk, Cdk11b, Gm16023, Mib2, Fndc10, Atad3a, Atad3aos, Mrpl20, Ccnl2, Ints11, Cptp, 9430015G10Rik, Agrn, AW011738, Plekhn1, Noc2l, Gm43530, Cdk6, Krit1, Ankib1, Akap9,
Cyp51, Mterf1b, Fzd1, Cldn12, Gtpbp10, Steap2, Zfp804b, Sri, Dbf4, Slc25a40, Rundc3b, Abcb1b, Gm5106, Crot, ENSMUSG00000099209, Gm37153, Tmem243, Dmtf1, Elapor2, Gm15734, Grm3, Pclo, Cacna2d1, Sema3c, Gnai1,
Magi2, 4921504A21Rik, Gm29254, Rsbn1l, A630072M18Rik, Ptpn12, Gsap, Fam185a, Ccdc146, Napepld, Pmpcb, Reln, Orc5, 6030443J06Rik, A930003O13Rik, Lhfpl3, ENSMUSG00000088359, Gm43566, ENSMUSG00000105987, Pus7, Hycc1, Klhl7, Nup42, Slc4a2, Fastk
